Organism: Mus musculus
Source: Alliance of Genome Resources curated wild-type expression
Aspect: anatomical structure

Genes expressed here (85):
- Adgrg1 (adhesion G protein-coupled receptor G1): (TS23, RNA in situ) PMID:21267068
- Akr1b8 (aldo-keto reductase family 1, member B8): (TS23, RNA in situ) PMID:21267068
- Ap3m2 (adaptor-related protein complex 3, mu 2 subunit): (TS23, RNA in situ) PMID:21267068
- Arl5a (ADP-ribosylation factor-like 5A): (TS23, RNA in situ) PMID:21267068
- Atp6v1c1 (ATPase, H+ transporting, lysosomal V1 subunit C1): (TS23, RNA in situ) PMID:21267068
- Atp6v1e1 (ATPase, H+ transporting, lysosomal V1 subunit E1): (TS23, RNA in situ) PMID:21267068
- Bmp4 (bone morphogenetic protein 4): (TS21, immunohistochemistry) PMID:12619129; (TS20, immunohistochemistry) PMID:12619129
- Btd (biotinidase): (TS28, immunohistochemistry) PMID:16107307; (TS25, immunohistochemistry) PMID:16107307; 1 more
- Calb2 (calbindin 2): (TS24, immunohistochemistry) PMID:19389353
- Casp3 (caspase 3): (TS22, immunohistochemistry) PMID:22048155; (TS22, immunohistochemistry) PMID:22048169
- Casz1 (castor zinc finger 1): (TS22, knock-in reporter) PMID:35320729; (TS28, knock-in reporter) PMID:35320729; 1 more
- Cntn2 (contactin 2): (TS21, immunohistochemistry) PMID:8089271
- Csdc2 (cold shock domain containing C2, RNA binding): (TS23, RNA in situ) PMID:21267068
- Ednrb (endothelin receptor type B): (TS23, RNA in situ) PMID:21267068
- Epha5 (Eph receptor A5): (TS22, RNA in situ) PMID:9221918; (TS20, RNA in situ) PMID:9221918
- Ephb2 (Eph receptor B2): (TS22, knock-in reporter) PMID:10839360
- Esrra (estrogen related receptor, alpha): (TS23, RNA in situ) PMID:9256346; (TS21, RNA in situ) PMID:9256346
- Esrrb (estrogen related receptor, beta): (TS26, RNA in situ) PMID:18179891; (TS24, RNA in situ) PMID:18179891
- Eya1 (EYA transcriptional coactivator and phosphatase 1): (TS26, RNA in situ) PMID:9020840
- Eya2 (EYA transcriptional coactivator and phosphatase 2): (TS22, knock-in reporter) PMID:33715274
- Faah (fatty acid amide hydrolase): (TS23, RNA in situ) PMID:21267068
- Fdft1 (farnesyl diphosphate farnesyl transferase 1): (TS23, RNA in situ) PMID:21267068
- Gata2 (GATA binding protein 2): (TS22, RNA in situ) PMID:15499560
- Gata3 (GATA binding protein 3): (TS22, RNA in situ) PMID:15499560; (TS20, immunohistochemistry) PMID:11793341
- Gata3un (Gata3 upstream neighbor): (TS27, RNA in situ) PMID:28819115
- Gpr151 (G protein-coupled receptor 151): (TS26, RNA in situ) PMID:15111018
- Gria2 (glutamate receptor, ionotropic, AMPA2 (alpha 2)): (TS28, western) PMID:12414093; (TS28, immunohistochemistry) PMID:12414093; 1 more
- Gria3 (glutamate receptor, ionotropic, AMPA3 (alpha 3)): (TS28, western) PMID:12414093
- Grin1 (glutamate receptor, ionotropic, NMDA1 (zeta 1)): (TS22, immunohistochemistry) PMID:12414093; (TS28, immunohistochemistry) PMID:12414093; 1 more
- Id2 (inhibitor of DNA binding 2): (TS20, RNA in situ) PMID:8989524
- Id4 (inhibitor of DNA binding 4): (TS20, RNA in situ) PMID:8989524
- Isl1 (ISL1 transcription factor, LIM/homeodomain): (TS21, immunohistochemistry) PMID:24709358
- Kcnq4 (potassium voltage-gated channel, subfamily Q, member 4): (TS28, RT-PCR) PMID:17292869; (TS28, immunohistochemistry) PMID:17292869; 1 more
- Larp1 (La ribonucleoprotein 1, translational regulator): (TS22, RNA in situ) PMID:10878606
- Lmtk3 (lemur tyrosine kinase 3): (TS23, RNA in situ) PMID:21267068
- Lrig2 (leucine-rich repeats and immunoglobulin-like domains 2): (TS24, knock-in reporter) PMID:24086156; (TS28, knock-in reporter) PMID:24086156
- Lypd1 (Ly6/Plaur domain containing 1): (TS23, RNA in situ) PMID:21267068
- Malat1 (metastasis associated lung adenocarcinoma transcript 1 (non-coding RNA)): (TS27, RNA in situ) PMID:28819115
- Map6 (microtubule-associated protein 6): (TS23, RNA in situ) PMID:21267068
- Meis2 (Meis homeobox 2): (TS20, immunohistochemistry) PMID:34124068
- Mir182 (microRNA 182): (TS23, RNA in situ) PMID:20467336; (TS22, RNA in situ) PMID:21360794; 1 more
- Mir194-1 (microRNA 194-1): (TS26, RNA in situ) PMID:28941704; (TS27, RNA in situ) PMID:28941704
- Mir194-2 (microRNA 194-2): (TS26, RNA in situ) PMID:28941704; (TS27, RNA in situ) PMID:28941704
- Mir376b (microRNA 376b): (TS27, RNA in situ) PMID:23136997
- Mir6715 (microRNA 6715): (TS27, RNA in situ) PMID:24942165
- Mirc35hg (microRNA cluster 35, host gene): (TS27, RNA in situ) PMID:28819115
- Myo7a (myosin VIIA): (TS20, immunohistochemistry) PMID:31918020; (TS20, immunohistochemistry) PMID:11506947
- Myt1 (myelin transcription factor 1): (TS27, immunohistochemistry) PMID:35320729; (TS21, knock-in reporter) PMID:35320729; 1 more
- Nav1 (neuron navigator 1): (TS23, RNA in situ) PMID:21267068
- Neurod1 (neurogenic differentiation 1): (TS21, immunohistochemistry) PMID:15003631
- Ntf3 (neurotrophin 3): (TS20, immunohistochemistry) PMID:18438927
- Panx1 (pannexin 1): (TS28, immunohistochemistry) PMID:18695503
- Panx2 (pannexin 2): (TS28, immunohistochemistry) PMID:18695503
- Pcgf1 (polycomb group ring finger 1): (TS21, RNA in situ) PMID:11287196
- Plagl1 (pleiomorphic adenoma gene-like 1): (TS26, RNA in situ) PMID:11578877
- Plekha5 (pleckstrin homology domain containing A5): (TS23, RNA in situ) PMID:21267068
- Plxna1 (plexin A1): (TS24, RNA in situ) PMID:11241833; (TS24, immunohistochemistry) PMID:11241833
- Plxna3 (plexin A3): (TS24, RNA in situ) PMID:11241833
- Plxna4 (plexin A4): (TS24, RNA in situ) PMID:12591607
- Pou4f1 (POU domain, class 4, transcription factor 1): (TS21, immunohistochemistry) PMID:24709358; (TS27, immunohistochemistry) PMID:24709358
- Pou4f2 (POU domain, class 4, transcription factor 2): (TS27, immunohistochemistry) PMID:24709358
- Ppp2r1a (protein phosphatase 2, regulatory subunit A, alpha): (TS23, RNA in situ) PMID:21267068
- Prkcd (protein kinase C, delta): (TS23, RNA in situ) PMID:21267068
- Prpf18 (pre-mRNA processing factor 18): (TS23, RNA in situ) PMID:21267068
- Prr15 (proline rich 15): (TS25, RNA in situ) PMID:12768423; (TS21, RNA in situ) PMID:12768423
- Rbfox3 (RNA binding protein, fox-1 homolog (C. elegans) 3): (TS27, immunohistochemistry) PMID:24709358
- Rfx5 (regulatory factor X, 5 (influences HLA class II expression)): (TS23, RNA in situ) PMID:21267068
- Rlig1 (RNA 5'-phosphate and 3'-OH ligase 1): (TS23, RNA in situ) PMID:21267068
- Sestd1 (SEC14 and spectrin domains 1): (TS23, RNA in situ) PMID:21267068
- Shh (sonic hedgehog signaling molecule): (TS22, immunohistochemistry) PMID:12167401
- Shox2 (SHOX homeobox 2): (TS28, knock-in reporter) PMID:35320729; (TS22, knock-in reporter) PMID:35320729
- Skor1 (SKI family transcriptional corepressor 1): (TS23, RNA in situ) PMID:21267068
- Slc16a7 (solute carrier family 16 (monocarboxylic acid transporters), member 7): (TS23, RNA in situ) PMID:21267068
- Slc4a10 (solute carrier family 4, sodium bicarbonate cotransporter-like, member 10): (TS26, RNA in situ) PMID:15567717
- Sox2 (SRY (sex determining region Y)-box 2): (TS22, immunohistochemistry) PMID:19389353
- Stmn3 (stathmin-like 3): (TS23, RNA in situ) PMID:21267068
- Tmeff2 (transmembrane protein with EGF-like and two follistatin-like domains 2): (TS23, RNA in situ) PMID:21267068
- Tmem14c (transmembrane protein 14C): (TS23, RNA in situ) PMID:21267068
- Trpc3 (transient receptor potential cation channel, subfamily C, member 3): (TS28, immunohistochemistry) PMID:20229053; (TS26, immunohistochemistry) PMID:20229053; 1 more
- Tspan17 (tetraspanin 17): (TS23, RNA in situ) PMID:21267068
- Tubb3 (tubulin, beta 3 class III): (TS26, immunohistochemistry) PMID:20229053; (TS21, immunohistochemistry) PMID:31918020; 3 more
- Tubb6 (tubulin, beta 6 class V): (TS23, RNA in situ) PMID:21267068
- Vegfd (vascular endothelial growth factor D): (TS20, RNA in situ) PMID:9622638
- Zc2hc1a (zinc finger, C2HC-type containing 1A): (TS23, RNA in situ) PMID:21267068
- Zfp2 (zinc finger protein 2): (TS23, RNA in situ) PMID:21267068

Further genes annotated to more specific terms (1):
- Sox10 (SRY (sex determining region Y)-box 10)

Structure: vestibular ganglion
Identifier: EMAPA:17573
Parent terms: is a vestibulo-cochlear ganglion
Child terms with annotated genes: vestibular ganglion inferior part (1)
